Organism: Homo sapiens
Source: Harmonizome dataset Pathway Commons Protein-Protein Interactions
Set type: interacting protein
Association: protein-protein associations from low-throughput or high-throughput protein-protein interaction data
Measurement: association by data aggregation

Genes (50):
IGF2R, SMARCA1, XRCC6, E2F3, HCFC1, RBBP7, SETD1A, TRRAP, TAF7, PARP1, PRKDC, SREBF1, PPRC1, PPA1, TAF6, GTF2I, UBC, TCFL5, SMARCA5, MAX, CHD8, RBBP4, ESR1, SMARCA4, APP,
HNF4A, TOP2B, ELAVL1, PPP1CC, KAT2B, GTF3C1, XRCC5, BAG3, MAPK14, USF2, GTF2IRD1, WDR5, FOSL1, EP300, MAPK11, NRF1, SUMO2, ASH2L, BPTF, PRMT1, TCF3, PLEKHF2, NFYA, RBBP5, HDAC9

Set: USF1
upstream transcription factor 1. This gene encodes a member of the basic helix-loop-helix leucine zipper family, and can function as a cellular transcription factor. The encoded protein can activate transcription through pyrimidine-rich initiator (Inr) elements and E-box motifs. This gene has been linked to familial combined hyperlipidemia (FCHL). Alternative splicing of this gene results in multiple transcript variants. A related pseudogene has been defined on chromosome 21. [provided by RefSeq, Feb 2013] (NCBI Entrez Gene Database, 7391)
Link: http://www.ncbi.nlm.nih.gov/gene/7391
